Organism: Drosophila melanogaster
Source: Gene Ontology annotations
Aspect: cellular component
Evidence codes: IDA direct assay; IEA electronic annotation; TAS traceable author statement

Genes annotated directly (38):
- l(1)G0320 (lethal (1) G0320): located in, IDA PMID:18355804
- Arp53D (Actin-related protein 53D): located in, IDA (existence overlaps male meiotic nuclear division; existence overlaps spermatid nucleus elongation) PMID:34282725
- nesd (nessun dorma): located in, IDA PMID:21187330
- Sap-r (Saposin-related): located in, IDA PMID:18355804
- shot (short stop): located in, IDA PMID:14738730
- tral (trailer hitch): located in, IDA PMID:18355804
- chb (chromosome bows): located in, IDA PMID:12538517; IDA PMID:23520495
- Cdk1 (Cyclin-dependent kinase 1): located in, IDA PMID:27170181
- CLIP-190 (Cytoplasmic linker protein 190): located in, IDA PMID:12538517
- par-1 (par-1): located in, IDA PMID:11231123; IDA PMID:18355804
- cindr (CIN85 and CD2AP related): located in, IDA PMID:23499247
- lky (leaky): located in, IDA PMID:36342916
- CycA (Cyclin A): located in, IDA PMID:27170181
- scrib (scribble): located in, IDA PMID:18355804
- alpha-Spec (alpha Spectrin): located in, IDA PMID:9012516; IEA
- Sec61alpha (Sec61 alpha subunit): located in, IDA PMID:18355804
- ptc (patched): colocalizes with, IDA PMID:8898240
- Rtnl1 (Reticulon-like1): located in, IDA PMID:17327273; IDA PMID:18355804
- Klp61F (Kinesin-like protein at 61F): located in, IDA PMID:10469596; IDA PMID:15993631
- CtsF (Cathepsin F): located in, IDA PMID:18355804
- Sec63 (Secretory 63): located in, IDA PMID:18355804
- beta-Spec (beta Spectrin): located in, IDA PMID:9012516; IEA
- TER94 (Transitional endoplasmic reticulum 94): located in, IDA PMID:10564274; IDA PMID:18355804
- shrb (shrub): located in, IDA PMID:25635693; IDA PMID:25647097
- hts (hu li tai shao): located in, TAS PMID:10370240; IDA PMID:15993631; IDA PMID:17215303; IDA PMID:17327273; 3 more
- sgg (shaggy): located in, IDA PMID:18355804
- bam (bag of marbles): located in, IDA PMID:7555720
- Vha16-1 (Vacuolar H[+] ATPase 16kD subunit 1): located in, IDA PMID:18355804
- Dhc64C (Dynein heavy chain 64C): located in, TAS PMID:10370240
- Pdi (Protein disulfide isomerase): located in, IDA PMID:18355804
- tmod (tropomodulin): located in, IDA PMID:18355804
- Fer1HCH (Ferritin 1 heavy chain homologue): located in, IDA PMID:18355804
- mino (minotaur): located in, IDA PMID:23788724
- CtsL1 (Cathepsin L1): located in, IDA PMID:18355804
- Rab11 (Rab11): located in, IDA PMID:17715175; IDA PMID:18355804
- Surf4 (Surfeit 4): located in, IDA PMID:18355804
- Tsp42Ee (Tetraspanin 42Ee): located in, IDA PMID:18355804
- Calr (Calreticulin): located in, IDA PMID:18355804

GO term: fusome
A large intracellular spectrin-rich structure that has been found in insect germline cells and mammalian hematopoietic cells. The fusome is an elongated, branched structure, formed from the spherical spectrosome organelle.
Identifier: GO:0045169
Parent terms: is a cellular anatomical structure; part of cytoplasm
